Organism: Homo sapiens
Source: miEAA, miRWalk Pathways mature

microRNAs (55):
- hsa-miR-296-5p
- hsa-miR-335-5p
- hsa-miR-324-5p
- hsa-miR-27a-3p
- hsa-let-7b-5p
- hsa-miR-92b-3p
- hsa-miR-30a-5p
- hsa-miR-188-5p
- hsa-miR-451a
- hsa-miR-210-3p
- hsa-miR-125b-5p
- hsa-miR-23b-3p
- hsa-miR-484
- hsa-miR-26a-5p
- hsa-miR-758-3p
- hsa-miR-197-3p
- hsa-miR-192-5p
- hsa-miR-98-5p
- hsa-miR-345-5p
- hsa-miR-520h
- hsa-miR-7-5p
- hsa-miR-33a-5p
- hsa-miR-134-5p
- hsa-miR-124-3p
- hsa-miR-423-5p
- hsa-miR-346
- hsa-miR-132-3p
- hsa-miR-10a-5p
- hsa-miR-20a-5p
- hsa-miR-1229-3p
- hsa-miR-9-5p
- hsa-miR-19a-3p
- hsa-miR-328-3p
- hsa-miR-23a-3p
- hsa-miR-33b-5p
- hsa-miR-155-5p
- hsa-miR-935
- hsa-miR-433-3p
- hsa-miR-142-3p
- hsa-miR-24-3p
- hsa-miR-1-3p
- hsa-miR-615-3p
- hsa-miR-16-5p
- hsa-miR-17-3p
- hsa-miR-195-5p
- hsa-miR-215-5p
- hsa-miR-339-5p
- hsa-miR-21-5p
- hsa-mir-328
- hsa-miR-183-5p
- hsa-miR-519c-3p
- hsa-miR-92a-3p
- hsa-miR-509-3p
- hsa-miR-148b-3p
- hsa-miR-26b-5p

microRNA set: hsa02010 ABC transporters
